Compound: WAY-644918
Species: Homo sapiens
Database: Probes & Drugs

Targets (5):
- NPSR1 (neuropeptide S receptor 1): biochemical pActivity 4.8
- RORC (RAR related orphan receptor C): biochemical pActivity 5.3
- MAPT (microtubule associated protein tau): biochemical pActivity 4.65
- ALDH1A1 (aldehyde dehydrogenase 1 family member A1): biochemical pActivity 5.15
- FTL (ferritin light chain): biochemical pActivity 4.75
